Proteasome, subunit alpha/beta
Homo sapiens, Harmonizome dataset InterPro Predicted Protein Domain Annotations

Link: https://www.ebi.ac.uk/interpro/entry/IPR001353
Set type: protein domain
Association: protein-protein domain associations by sequence similarity to domain signatures
Measurement: association by computational motif search

Genes (19):
PSMB1 PSMB7 PSMA4 PSMA5 PSMB9 PSMB11 PSMB3 PSMA6 PSMB2 PSMA8 PSMB5 PSMA3 PSMB10 PSMA2 PSMB6 PSMA7 PSMA1 PSMB4 PSMB8
